cobalt ion binding
Canis lupus familiaris, Gene Ontology annotations

Binding to a cobalt ion (Co2+).

Identifier: GO:0050897
Synonyms: Co ion binding; cobalt binding
Parent terms: is a transition metal ion binding
Aspect: molecular function
Evidence codes: IEA electronic annotation

Genes annotated directly (1):
- NUDT16 (nudix hydrolase 16): enables, IEA
